Organism: Homo sapiens
Source: miEAA, miRWalk GO mature

microRNAs (46):
hsa-let-7b-5p, hsa-let-7b, hsa-miR-192-5p, hsa-miR-429, hsa-let-7d-5p, hsa-miR-20a-5p, hsa-miR-26b-5p, hsa-let-7a-5p, hsa-let-7c-5p, hsa-miR-98-5p, hsa-miR-320b, hsa-miR-22-5p, hsa-miR-21-5p, hsa-miR-449c-5p, hsa-miR-24-3p, hsa-miR-370-3p, hsa-miR-760, hsa-let-7e, hsa-miR-26a-5p, hsa-miR-484, hsa-let-7e-5p, hsa-miR-125b-5p, hsa-miR-17-5p, hsa-miR-451a, hsa-let-7f-5p,
hsa-let-7g, hsa-miR-744-5p, hsa-miR-615-3p, hsa-miR-185-5p, hsa-miR-145-5p, hsa-miR-378a-3p, hsa-miR-215-5p, hsa-let-7g-5p, hsa-miR-335-5p, hsa-miR-92a-3p, hsa-miR-320a-3p, hsa-miR-342-5p, hsa-miR-34b-5p, hsa-miR-34b-3p, hsa-miR-423-5p, hsa-let-7c, hsa-miR-34a-5p, hsa-miR-204-5p, hsa-miR-877-3p, hsa-miR-34c-5p, hsa-miR-135a-5p

microRNA set: GO2001022 positive regulation of response to dna damage stimulus
